Ldcd suppressors, FerrDb: gene and evidence
Organism: Homo sapiens

SMPD1: This suppression of SMPD1 activity irreversibly triggers lysosomal injury and initiates lysosome-dependent cell death [SMPD1 inhibits LDCD; deduced; PMID 37211762]
STAT3: RDp002 inhibited tumour cell viability primarily via lysosome-dependent cell death, which can be weakened by overexpression of STAT3 [STAT3 inhibits LDCD; validated; PMID 40356419]
TFEB: Furthermore, we revealed that TFEB/TFE3/MITF knockdown exacerbated LLOMe-induced cell death [TFEB inhibits LDCD; validated; PMID 33642520]
TFE3: Furthermore, we revealed that TFEB/TFE3/MITF knockdown exacerbated LLOMe-induced cell death [TFE3 inhibits LDCD; validated; PMID 33642520]
MITF: Furthermore, we revealed that TFEB/TFE3/MITF knockdown exacerbated LLOMe-induced cell death [MITF inhibits LDCD; validated; PMID 33642520]
ATP2B2: Loss of PMCA2 prematurely activates LDCD during lactation [ATP2B2 inhibits LDCD; validated; PMID 37398309]
